# phosphopyruvate hydratase activity

Organism: Drosophila melanogaster
Source: Gene Ontology annotations
Aspect: molecular function
Evidence codes: IBA biological aspect of ancestor; IEA electronic annotation; ISS sequence or structural similarity

Catalysis of the reaction: 2-phospho-D-glycerate = phosphoenolpyruvate + H2O.

Genes annotated directly (1):
- Eno (Enolase): enables, IEA; ISS; IBA

Identifier: GO:0004634
Synonyms: 2-phospho-D-glycerate-hydrolase activity
Parent terms: is a hydro-lyase activity
